# 1st branchial arch maxillary component endoderm

Organism: Mus musculus
Source: Alliance of Genome Resources curated wild-type expression
Aspect: anatomical structure

Genes expressed here (3):
- Dusp9 (dual specificity phosphatase 9): (TS15, knock-in reporter) PMID:16135819
- Gja1 (gap junction protein, alpha 1): (TS17, immunohistochemistry) PMID:18946008
- Pitx2 (paired-like homeodomain transcription factor 2): (TS18, RNA in situ) PMID:8944018

Identifier: EMAPA:16390
Parent terms: is a 1st branchial arch endoderm; part of 1st branchial arch maxillary component
